# FOXJ3 (forkhead box J3)

Organism: Homo sapiens
Source: ChEA3 tissue library, upper GI
Content: genes co-expressed with the factor in samples of this tissue

Co-expressed genes (300):
CTD-2375G15.1, RP11-192C21.1, GOLGA8UP, METTL15P3, CH507-152C13.4, RPL31P7, RP11-77G22.2, RPL7AP15, SPDYE4, AK4P1, ZFRP1, EIF5A2P1, THAP5P1, OMD, RP5-867C24.1, RP11-319C21.1, AC011043.2, AC011841.1, RPL23AP15, MALRD1, PLA2G2A, AL356053.1, CD72, PCDHB6, MTHFD1L,
CTB-52I2.4, RPSAP69, PDCL, RP11-983G14.3, RPS8P10, ATXN7L2, NPM1P27, CBFB, ZNF304, RP11-79D8.2, RPS27AP3, IGSF5, TUBGCP3, UAP1, ZNF614, RP11-388B24.4, TMEM135, NCAPD3, RPL35AP31, ZBTB34, MAGEA10, GINS1, CTD-2083E4.5, RPL39L, RALGAPA1,
ULK2, RP11-321N4.5, TAS2R18P, UHRF2, ERVMER34-1, R3HCC1L, CTD-2186M15.1, RP11-179H18.5, VARS1, RPL22P22, PKD1P6, SCARB1, XIAP, EIF4BP7, HEMK2, C11orf68, EMILIN3, RP11-14C10.2, AMPD2, ARMC7, SDF2, BPNT2, ZUP1, SSRP1, KIF16B,
IFNAR2, GTPBP10, PCDHB13, ZNF594, A1CF, SIN3B, STK33P1, HSPE1-MOB4, ZNF747, ZNF318, RP11-963H4.2, TRMT5, TCF19, HEATR5B, SENP6, MFAP3, SAFB, GGA3, AP000866.1, TM9SF4, TNIP2, RPS4XP9, BRF1, RPL22P19, RPSAP21,
LRFN3, CTD-2587H24.1, RPL12P36, CNTNAP5, CUL4B, TSTD2, USP5, SIGLECL1, RPL7P36, HYAL1, AL590762.6, SIX2, SPIN3, ZNF773, SWAP70, RPL15P18, ATP6V0E1P1, RP11-340I6.4, RP11-296A18.5, DROSHA, DNAJC13, NAP1L1P1, ZFYVE9, RPL5P24, DCLRE1A,
UHRF1, ATP5PBP1, OGFR, ZXDB, ANKAR, LSR, UBE4A, ATRN, SHLD2, NEDD1, FAM199X, FGFRL1, AC016700.6, ACLY, HYOU1, H2BC4, SEC23A, CDC7, CTA-351J1.1, SEPHS2, GOLGA8IP, ITPRIP, U2AF2, BRD1, TRPC4AP,
BRIX1, PACSIN3, PRPF8, SCAND3P1, EEF1G, RHOBTB2, TSPAN9, NUP210L, AMMECR1L, ZNF407, RP11-571F15.3, UBE2V1P2, MCCC2, ZNF649, EIF1AXP1, PFDN6, PINX1, PRKAG2, UTP20, CS, UHMK1, RPS4XP11, TUT4, RP11-706O15.8, RP6-218J18.2,
PPFIBP2, RPS3AP6, LYSMD3, COL6A4P2, PURB, FAM24B, LLGL1, RPS2P5, GTF2I, ABHD12, AL360294.1, CDKAL1, DHX9, OBSL1, EPS15L1, AC138517.4, EXOSC2, CRISPLD1, CANX, CTC-232P5.4, DICER1, RFX5, AHCYL2, ZNF408, FRG1BP,
RPL13AP20, NOC2L, BMPR2, ACSS1, HDLBP, SNRNP48, ANO6, NBAS, NUP160, GSPT2, RPL12P33, SLC47A1, LAMC1, OPA1, NUP88, SLX4, SEPTIN9, MLLT6, RLIM, TAF1B, IPO11, RPL6, IFI16, TEX261, LVRN,
MCM5, ATM, PTGFRN, MOB2, TRIM21, ATP8B5P, GANAB, SND1, TNNI3K, KANK4, ADAMTS18, CNOT1, AFAP1L2, DYRK1B, DCHS1, SLC31A2, UBQLN1, IL4R, CEPT1, UNG, SOAT1, EFNB1, RPL36AP33, PDZRN3, MTHFD1,
MSL2, PRRC2B, PON3, RP11-64K12.1, ADGRL3, NSD1, COPA, EEF2, DKK3, PRRC2A, ZC3H7B, PIP5K1A, TGOLN2, SNX5, ADCY7, SMOC2, IARS2, TLCD1, AC011290.5, RP11-48B14.1, EIF4B, NIN, AARS1, TRIP12, TONSL,
GCNT7, AK4, SREBF2, U2SURP, SPTLC1, KLF3, RALB, COASY, RP11-598P20.3, POLR2B, PPP3R1, TADA2A, HECTD3, DLG4, DDX17, HRC, AOC4P, RUSF1, MROH6, FAT1, POU6F1, APTX, NYNRIN, ADAM10, MCFD2
